embryonic/larval epipharynx
Drosophila melanogaster, Alliance of Genome Resources curated wild-type expression

Floor of the embryonic-larval pharynx.

Identifier: FBbt:00001868
Synonyms: larval epipharynx
Parent terms: is a epipharynx; is a anterior ectoderm derivative; part of labral segment; part of embryonic/larval pharynx

Genes expressed here (1):
- l(3)E8-3-54 (lethal (3) E8-3-54): (embryonic stage 17, in situ reporter) PMID:28305845; (embryonic stage 15, in situ reporter) PMID:28305845; 1 more
